# renal vesicle morphogenesis

Organism: Gallus gallus
Source: Gene Ontology annotations
Aspect: biological process
Evidence codes: IEA electronic annotation; ISS sequence or structural similarity

The process in which the anatomical structures of the renal vesicle are generated and organized. The renal vesicle is the primordial structure of the nephron epithelium, and is formed by the condensation of mesenchymal cells.

Genes annotated directly (1):
- LHX1 (LIM homeobox 1): involved in, IEA; ISS

Further genes annotated to more specific terms (5):
- KIF26B (kinesin family member 26B)
- GREM1 (gremlin 1, DAN family BMP antagonist)
- SALL1 (spalt like transcription factor 1)
- SMO (smoothened, frizzled class receptor)
- GDNF (glial cell derived neurotrophic factor)

Identifier: GO:0072077
Parent terms: is a morphogenesis of an epithelium; part of renal vesicle development; part of nephron epithelium morphogenesis
Child terms with annotated genes: renal vesicle formation (2); metanephric renal vesicle morphogenesis (6)
